Disease: pathergy
Species: Homo sapiens
Database: DisGeNET, all sources
UMLS: C0878631
Class: Disease or Syndrome

Score below 0.1, mostly text-mined (6):
- FCGR3A (Fc gamma receptor IIIa)
- HLA-A (major histocompatibility complex, class I, A)
- IL4R (interleukin 4 receptor)
- IL6 (interleukin 6)
- CXCL8 (C-X-C motif chemokine ligand 8)
- MICA (MHC class I polypeptide-related sequence A)
